Organism: Mus musculus
Source: miEAA, KEGG mature

microRNAs (219):
mmu-miR-148a-3p, mmu-miR-190a-5p, mmu-miR-143-3p, mmu-miR-187-3p, mmu-miR-296-3p, mmu-miR-202-3p, mmu-miR-1b-5p, mmu-miR-1251-5p, mmu-miR-425-5p, mmu-miR-3085-3p, mmu-miR-7a-2-3p, mmu-miR-181a-5p, mmu-miR-1953, mmu-miR-34b-5p, mmu-miR-31-5p, mmu-miR-495-3p, mmu-miR-3076-5p, mmu-miR-3082-5p, mmu-miR-223-3p, mmu-miR-23a-3p, mmu-miR-146a-5p, mmu-miR-665-3p, mmu-miR-3964, mmu-miR-669i, mmu-miR-5125,
mmu-miR-466m-5p, mmu-miR-5116, mmu-miR-499-5p, mmu-miR-3103-3p, mmu-miR-324-3p, mmu-miR-686, mmu-miR-10a-5p, mmu-miR-466l-5p, mmu-miR-142a-3p, mmu-miR-377-3p, mmu-miR-882, mmu-miR-3106-5p, mmu-miR-181d-5p, mmu-miR-338-5p, mmu-miR-105, mmu-miR-5101, mmu-miR-486a-5p, mmu-miR-717, mmu-let-7i-5p, mmu-let-7d-5p, mmu-miR-340-5p, mmu-miR-210-3p, mmu-miR-3097-3p, mmu-miR-362-5p, mmu-miR-148b-3p,
mmu-miR-758-3p, mmu-miR-3471, mmu-miR-741-3p, mmu-miR-126a-5p, mmu-miR-290a-3p, mmu-miR-669m-5p, mmu-miR-706, mmu-miR-3086-3p, mmu-miR-709, mmu-miR-669d-5p, mmu-miR-1194, mmu-miR-342-3p, mmu-miR-466q, mmu-miR-30e-5p, mmu-miR-7a-1-3p, mmu-miR-1946b, mmu-miR-467g, mmu-miR-9-5p, mmu-miR-380-3p, mmu-miR-466a-3p, mmu-miR-466e-3p, mmu-miR-1927, mmu-miR-297a-5p, mmu-miR-224-5p, mmu-miR-193a-3p,
mmu-miR-878-5p, mmu-miR-152-3p, mmu-miR-509-5p, mmu-miR-125b-5p, mmu-miR-136-5p, mmu-miR-669o-3p, mmu-miR-1249-3p, mmu-miR-669j, mmu-miR-466f-3p, mmu-miR-546, mmu-miR-466b-3p, mmu-miR-132-3p, mmu-miR-1192, mmu-miR-344f-3p, mmu-miR-339-5p, mmu-miR-10b-5p, mmu-miR-3095-5p, mmu-miR-3104-5p, mmu-miR-466n-3p, mmu-miR-467f, mmu-miR-193b-3p, mmu-miR-539-3p, mmu-miR-669m-3p, mmu-miR-24-3p, mmu-miR-1960,
mmu-miR-3109-3p, mmu-miR-212-3p, mmu-miR-26a-5p, mmu-miR-466l-3p, mmu-miR-203-3p, mmu-miR-376c-3p, mmu-miR-378a-3p, mmu-miR-503-5p, mmu-miR-19a-3p, mmu-miR-1896, mmu-miR-692, mmu-miR-463-3p, mmu-miR-3058-5p, mmu-miR-345-3p, mmu-miR-466k, mmu-miR-684, mmu-miR-129-1-3p, mmu-miR-466i-3p, mmu-miR-17-5p, mmu-miR-125a-5p, mmu-miR-5104, mmu-miR-134-5p, mmu-miR-669b-5p, mmu-miR-466h-5p, mmu-miR-3110-5p,
mmu-miR-150-5p, mmu-miR-351-5p, mmu-miR-1983, mmu-miR-181b-5p, mmu-miR-3968, mmu-miR-876-5p, mmu-miR-486b-5p, mmu-miR-98-5p, mmu-miR-22-3p, mmu-miR-504-5p, mmu-miR-466c-3p, mmu-miR-292a-5p, mmu-miR-674-5p, mmu-miR-466n-5p, mmu-miR-21a-5p, mmu-miR-466m-3p, mmu-miR-466j, mmu-miR-290a-5p, mmu-miR-298-5p, mmu-miR-3473c, mmu-miR-412-3p, mmu-let-7f-5p, mmu-miR-350-3p, mmu-miR-149-5p, mmu-miR-29a-3p,
mmu-miR-363-5p, mmu-let-7b-5p, mmu-miR-466p-3p, mmu-miR-3971, mmu-miR-466o-3p, mmu-miR-5135, mmu-miR-541-5p, mmu-miR-669c-5p, mmu-miR-151-5p, mmu-miR-448-3p, mmu-miR-713, mmu-miR-466f, mmu-miR-695, mmu-miR-103-3p, mmu-miR-1946a, mmu-miR-329-3p, mmu-miR-140-5p, mmu-miR-208a-5p, mmu-miR-3473a, mmu-miR-3087-3p, mmu-miR-697, mmu-miR-7b-5p, mmu-miR-3093-5p, mmu-miR-669f-3p, mmu-miR-669a-3p,
mmu-miR-145a-5p, mmu-miR-804, mmu-miR-297b-3p, mmu-miR-669a-3-3p, mmu-miR-466d-3p, mmu-miR-5100, mmu-miR-450b-3p, mmu-miR-381-3p, mmu-miR-466i-5p, mmu-miR-669n, mmu-miR-3473d, mmu-miR-126a-3p, mmu-miR-1195, mmu-miR-873a-5p, mmu-miR-362-3p, mmu-miR-15a-5p, mmu-miR-19b-3p, mmu-let-7a-5p, mmu-miR-467a-5p, mmu-miR-466d-5p, mmu-miR-218-5p, mmu-let-7c-5p, mmu-miR-129-5p, mmu-miR-2183, mmu-miR-124-3p,
mmu-let-7g-5p, mmu-miR-703, mmu-miR-3100-5p, mmu-miR-125a-3p, mmu-miR-181c-5p, mmu-miR-1958, mmu-miR-1961, mmu-miR-1898, mmu-miR-3064-5p, mmu-miR-185-5p, mmu-miR-3089-5p, mmu-miR-301b-3p, mmu-miR-23b-3p, mmu-miR-5127, mmu-miR-155-5p, mmu-let-7e-5p, mmu-miR-1199-5p, mmu-miR-129-2-3p, mmu-miR-292a-3p

microRNA set: Natural killer cell mediated cytotoxicity
